Organism: Homo sapiens
Source: singleCellBase
Tissue: Lung

Markers, PMID 31299246 (4):
ODC1, SMS, AMD1, SRM

Cell type: Myofibroblasts, Lung
Papers: Alterations in Polyamine Metabolism in Patients With Lymphangioleiomyomatosis and Tuberous Sclerosis Complex 2-Deficient Cells
